Organism: Homo sapiens
Source: Enrichr library Rummagene signatures
Set type: gene sets mined from supplementary tables of open-access papers
Resource: https://rummagene.com/

Labelled up (69):
SARM1 PCBP3 TNC GREM1 XYLT1 PPP1R14C CCDC50 GGT5 SPTAN1 CDKN2C SPTBN1 MCM6 RSF1 FRZB FCGRT PLXDC2 LPL TM9SF4 SORBS1 COL7A1 PTN RUNX1 TEKT1 LOXL1 FIBIN
AOX1 RBPMS EIF4E2 DDAH1 ITIH5 GDF10 LTBP2 PACSIN3 ENPP2 HSP90B1 GLUL MGP LOXL2 TAGLN ATP6V1D UBXN7 ECRG4 NHERF1 SERPINA5 HAAO DPT ECM2 RGCC DNM1 TBC1D1
MFAP4 CASTOR1 MCM2 ABI3BP FABP4 MFAP2 ANXA13 OGN CILP2 SEPTIN4 MCM3 HS1BP3 CALD1 SUGP2 EXOSC9 CD44 HSP90B2P PCNA COL16A1

Gene list: PMC9989206-Table2.XLSX-Merged-Up In AC
Study: PMC9989206
